Organism: Mus musculus
Source: miEAA, NPInter precursor

microRNAs (2):
mmu-mir-122 mmu-mir-21a

microRNA set: Gm7426
